Organism: Homo sapiens
Source: Orphanet rare diseases and associated genes

Associated genes (1):
- HOGA1 (4-hydroxy-2-oxoglutarate aldolase 1): disease-causing germline mutation(s)

Disease: Primary hyperoxaluria type 3
Identifier: ORPHA:93600
Parent terms: is a Primary hyperoxaluria
